Gene list: TG(18:2(9Z,12Z)/18:2(9Z,12Z)/o-18:0)
Species: Homo sapiens
Database: Harmonizome dataset HMDB Metabolites of Enzymes
Link: http://www.hmdb.ca/metabolites/HMDB52635
Set type: metabolite
Association: protein-metabolite associations by manual literature curation
Measurement: association by literature curation

Genes (34):
- LPL (lipoprotein lipase)
- DGAT1 (diacylglycerol O-acyltransferase 1)
- MTTP (microsomal triglyceride transfer protein)
- CD36 (CD36 molecule (CD36 blood group))
- P4HB (prolyl 4-hydroxylase subunit beta)
- APOA1 (apolipoprotein A1)
- PNLIP (pancreatic lipase)
- LIPE (lipase E, hormone sensitive type)
- APOE (apolipoprotein E)
- LIPG (lipase G, endothelial type)
- LIPF (lipase F, gastric type)
- PNPLA3 (patatin like domain 3, 1-acylglycerol-3-phosphate O-acyltransferase)
- MGLL (monoglyceride lipase)
- PLB1 (phospholipase B1)
- SLC27A1 (solute carrier family 27 member 1)
- MOGAT1 (monoacylglycerol O-acyltransferase 1)
- LIPA (lipase A, lysosomal acid type)
- CPT2 (carnitine palmitoyltransferase 2)
- APOA5 (apolipoprotein A5)
- PNLIPRP1 (pancreatic lipase related protein 1)
- MOGAT3 (monoacylglycerol O-acyltransferase 3)
- CPT1A (carnitine palmitoyltransferase 1A)
- APOB (apolipoprotein B)
- CPT1B (carnitine palmitoyltransferase 1B)
- APOC3 (apolipoprotein C3)
- CEL (carboxyl ester lipase)
- CES1 (carboxylesterase 1)
- LIPC (lipase C, hepatic type)
- DGAT2 (diacylglycerol O-acyltransferase 2)
- CETP (cholesteryl ester transfer protein)
- MOGAT2 (monoacylglycerol O-acyltransferase 2)
- PNPLA4 (patatin like domain 4, phospholipase and triacylglycerol lipase)
- APOA4 (apolipoprotein A4)
- PNLIPRP2 (pancreatic lipase related protein 2 (gene/pseudogene))
